abnormal retinal pigmented epithelium morphology
Xenopus laevis, Xenbase phenotype annotations

Any unspecified morphological anomaly of the retinal pigmented epithelium, such as, for example, abnormal shape or colour.

Identifier: XPO:0102239
Synonyms: abnormal morphology of retinal pigmented epithelium

Genes whose perturbation gives this phenotype (6):
- epha4.S (EPH receptor A4 S homeolog): morpholino injection PMID:27993984
- smarca5.L (SNF2 related chromatin remodeling ATPase 5 L homeolog): morpholino injection PMID:16169710
- sipa1l3.L (signal induced proliferation associated 1 like 3 L homeolog): morpholino injection PMID:27993984
- sipa1l3.S (signal induced proliferation associated 1 like 3 S homeolog): morpholino injection PMID:27993984
- smarca5.S (SNF2 related chromatin remodeling ATPase 5 S homeolog): morpholino injection PMID:16169710
- epha4.L (EPH receptor A4 L homeolog): morpholino injection PMID:27993984
